Organism: Bos taurus
Source: Gene Ontology annotations
Aspect: cellular component
Evidence codes: IBA biological aspect of ancestor; IEA electronic annotation

Genes annotated directly (5):
- UGT3A2 (UDP glycosyltransferase family 3 member A2): part of, IBA
- EXT2 (exostosin glycosyltransferase 2): part of, IEA
- EXT1 (exostosin glycosyltransferase 1): part of, IEA
- HAS3 (hyaluronan synthase 3): part of, IEA
- ALG14 (ALG14 UDP-N-acetylglucosaminyltransferase subunit): part of, IBA; IEA

GO term: UDP-N-acetylglucosamine transferase complex
A multienzyme, heterooligomeric complex involved in dolichyl-linked oligosaccharide synthesis. In yeast the complex is composed of Alg7p, which catalyzes the first step (GlcNAc1-PP-Dol from dolichol-phosphate and UDP-GlcNAc), and Alg13p plus Alg14p, the catalytic and anchoring subunits respectively, which together catalyze the second step (GlcNAc2-PP-dolichol from GlcNAc1-PP-Dol and UDP-GlcNAc) of dolichyl-linked oligosaccharide synthesis.
Identifier: GO:0043541
Parent terms: is a transferase complex, transferring phosphorus-containing groups; is a membrane protein complex; is a endoplasmic reticulum protein-containing complex; part of endoplasmic reticulum membrane
